PROP1 (PROP paired-like homeobox 1)
Homo sapiens, ChEA3 tissue library, retina

Content: genes co-expressed with the factor in samples of this tissue

Co-expressed genes (300):
FAM166AP3, NCOR1P3, PTGES3P4, OR4C3, XRCC6P4, RP11-490D19.8, RP11-339B9.1, RP11-291H24.1, FAM90A17, TMPRSS11GP, MAG, LINC03041, RP11-119H12.3, CLEC4C, LA16C-60G3.7, RP11-666A1.7, SETP11, PCNPP2, SSX13P, LDHBP1, RPS27P5, IGKV1D-32, RPEP3, SDAD1P4, NOS2P1,
KNCN, CTD-2049O17.1, GGT2P, PHACTR2P1, OR5H8, RP5-1097F14.1, CFHR5, RP11-787P24.4, PCMTD1P1, HBG1, RP11-760D2.13, RP11-179A10.2, RP11-322L17.1, DUSP5P2, ODCP, RP11-452D2.1, RP11-284B18.3, RP11-104C4.2, RP11-56P9.4, RP13-278H16.2, AC092159.1, RP4-710L4.2, CTD-2353N24.1, SYNE4, AC007238.1,
GPBAR1, RP5-884M20.4, RP4-816N1.8, AC002543.2, REXO1L8P, HNRNPA3P2, RP11-216M21.4, SP7, SLC9A3P2, OR10H5, AC019097.7, FTLP10, TSKS, TSBP1, BPIFB3, RP11-259P15.1, RP1-102E24.6, FABP12P1, RP11-298E10.1, RP11-477J21.2, DUX4L45, AC023491.2, ADAM6, COX6CP15, CACYBPP1,
RP11-777B9.1, SPDYE7P, KRT25, CALHM1, NF1P10, REG3G, TRPV5, B3GNT6, GS1-600G8.4, ASTL, SOFU1, RP11-548K12.12, AL662852.1, AL929561.1, BX248413.1, CR388407.1, CR547123.1, CR933783.1, RP11-831F12.3, NPM1P11, MTND4P31, XXBAC-BPG637J10.3, CMB9-14B22.1, NCOR1P1, OR11H13P,
API5P2, PRKACG, HMGB3P17, OR4A11P, RP11-293B7.1, S100Z, RP11-613F22.7, MAGEB18, RP11-169K19.1, SNAI1P1, MYO5BP1, RP11-566K19.5, OR11H2, RP11-152F13.10, NF1P6, RP11-149F8.4, ALLC, RP11-547M24.1, AC016561.1, C19orf84, RP11-483E23.9, MTND3P17, RP11-393B14.2, RP11-212J19.1, OR5G1P,
OR5AK4P, CEACAM21, OR7E46P, RP3-455H14.1, ERVW-2, RP11-397G17.1, MTCO3P22, ADAM20P3, SNRPGP6, IGKV1D-33, RP11-386M24.1, FRG2IP, RP11-395A23.1, IGLL4P, LARP7P4, AP000593.6, VN1R2, OR7E5P, RP11-697E23.1, RP11-192C21.3, RP11-101K23.1, RAB9BP1, CTC-457E21.5, CTB-152G17.4, OR5D14,
OR10J1, AWAT1, IGLV10-67, DEFB112, OR5F2P, HSPE1P14, RP11-405F3.2, OR5BN2P, MAPRE1P3, HDGFL1, RP11-340M11.1, VN1R7P, MRPS15P1, OR4X1, OR10X1, IGHV3-63, CTD-2282P23.1, CSTP2, TXNP7, MTND1P33, AP000351.13, HAUS4P1, SLC20A1P1, RP11-576N17.4, MTCYBP8,
RP11-191A15.4, RP1-43O17.1, RP11-758I14.2, IGHV1OR15-9, ARL2BPP7, RP11-483E23.7, IGHVII-20-3, Z95114.7, TRAV15, SRRM1P2, HMGB3P5, IGHD3-16, LINC03052, CTD-2314B22.2, ELK1P1, RP5-964H19.4, RP11-568J23.7, KRTAP13-1, RP11-341A22.1, CYP2A7P1, SS18L2P2, RP11-178C3.7, RP11-557C9.3, RP11-453N3.7, RP5-937E21.1,
TAAR9, RP11-459O16.7, OR4R2P, RP11-486M3.2, PDE4DIPP1, RP11-1036E20.7, RP11-95P2.4, OR10P1, GPM6BP3, UBE2V1P11, RP11-294L11.1, IGKJ3, MTCO2P20, OR10H1, OR4K5, RPL26P31, USP24P1, TRMT112P1, FKBP4P8, RPSAP62, KRTAP4-5, B3GNT2P1, TRBV9, RP11-132M7.2, MIPEPP2,
VN1R66P, PRAMEF20, OR51A2, OR10D3, TTC24, RP11-750I4.2, RP11-1016B18.1, SOHLH1, RP11-72M10.2, AC106883.1, CTD-2117L12.3, FKBP4P2, DPH3P2, MRPL50P2, C8orf74, RP11-388E23.4, IGKV1OR2-2, RP11-472E5.3, TAAR2, OR4C15, OR4F5, OR8U1, SPACA5, C11orf21, CTSLP4,
OR8H2, AC005094.2, AC013269.5, MTND6P12, MTND3P5, GAPDHP53, RP11-417L14.1, CYP2C18, RP11-471G13.2, OR2Q1P, OR4A46P, POM121L8P, BNIP3P35, FSHB, SNRPGP11, MMP13, IGLV2-33, TPSD1, RP3-455E7.1, OR2S1P, RP3-358H7.1, AP000361.2, RPEP2, DPEP2, GOLGA6L17P,
RP11-560A7.1, TEX38, AC008850.3, CTD-2014N11.3, RP11-314A15.2, BAK1P1, RP11-266I3.7, VN1R4, MARK2P11, ADGRE3, KLF3P2, BNIP3P41, GAPDHP27, RP11-10L12.1, SDHCP1, XAGE2, OR51A4, COX5BP3, BNIP3P32, AC007969.4, RP1-215K18.4, RP3-359N14.1, RP4-633H17.2, RP3-428A13.1, RP11-558F24.2
